# PMC2913455__F7

Organism: Homo sapiens
Source: Harmonizome dataset PFOCR Pathway Figure Associations 2024
Set type: pathway
Association: protein-pathway associations extracted from figures in published literature
Measurement: association by literature curation

E-selectin-mediated slow rolling (Pathway Figure Optical Character Recognition, )

Genes (7):
BTK, CD44, SYK, ICAM1, HCK, LYN, FGR

Study: PMC2913455
Link: https://pfocr.wikipathways.org/figures/PMC2913455__F7.html
